# Meningococcal infection

Organism: Homo sapiens
Source: Enrichr library Rare Diseases AutoRIF ARCHS4 Predictions
Set type: genes associated with a disease
Resource: https://amp.pharm.mssm.edu/geneshot/

Genes (200):
STAT6 FGA STK40 RAB5C PARP10 ITIH1 GRAMD1A ADORA2A IL13RA1 PAH NADK TNFRSF1B GRN APOH MMP19 HLA-A ALB MAT1A C3AR1 C8B SQOR SIRPA ARAP1 RXRA EMILIN2
CPB2 PIM3 CD163 C8A MSC C2 ASGR2 ITIH4 EPHX1 CYP2E1 AP5B1 PLEKHO2 F2 SLCO2B1 XXBAC-BPG116M5.17 APOA5 SPHK1 FGL1 MAN2B1 RAB20 F9 HELZ2 RNF19B ORM2 UNC93B1
GAK GLYCTK ARHGEF11 PCK2 CTSZ PILRA LAP3 IFI30 FURIN SIGLEC9 SLAMF7 ANG C3 SPI1 ISY1-RAB43 STXBP2 HSD17B6 CHMP4B HP CD4 POR SLC43A2 C1QC CFHR5 CXCL16
TLR2 SELENOP F7 LRG1 PARP12 TCIRG1 ACAA1 ITIH3 PROC GAA DPYS PFKFB3 LGALS9 NCF2 CYBA CFB OSCAR CTSH AGXT ARG1 CTDSP1 LILRB4 HPR PIK3R5 SDS
CFHR2 CREG1 GPR84 CHST15 LILRB2 TNFAIP2 TYMP CYP27A1 MST1 PLAUR SRC C3P1 VASP SLC22A1 ACP2 LITAF AMPD3 MBL2 AQP9 RP5-966M1.6 TNFRSF1A GBP2 PRKCD AMBP CCR1
SBNO2 MYO9B ACSL1 OGFR SIGLEC1 MGAT1 IFNGR2 SDF4 APOC4-APOC2 EHD1 PSAP C1QA SLC15A3 SERPINA1 SECTM1 LILRB3 CTSD TDO2 FGB CEBPB CYP2C8 BCL3 C4BPA SAA4 ICAM1
FTL NINJ1 TRAF1 ARHGEF10L CCR5 ORM1 ANXA11 C4A F11 TICAM1 TMBIM1 CYP2C9 EFHD2 LAMP1 RELB MTND4P20 AFM NR1I2 FTCD ELF4 APOC1 ZC3H12A CD68 ALDH4A1 TMEM127
FCGRT SLC25A47 UGT2B7 HCK ABCD1 CD14 GRINA TAP1 FLVCR2 C1RL TRIM25 TNIP1 ACSM5 SERPINF2 NFKB2 DHX58 TNFRSF14 CTSB TOM1 HPX RHOG NUCB1 PLG MAPKAPK2 SLC2A2
